Organism: Homo sapiens
Source: Enrichr library Jensen COMPARTMENTS
Set type: proteins located in a subcellular compartment
Resource: http://compartments.jensenlab.org/

Genes (10):
5S CHRNE DNAJB9 HMBOX1 HOXA7 LGALS4 MSL2 NAGS RING1 RMRP

Set: Intercalary heterochromatin
